Organism: Sus scrofa
Source: Gene Ontology annotations
Aspect: molecular function
Evidence codes: IBA biological aspect of ancestor; IEA electronic annotation; ISS sequence or structural similarity

Genes annotated directly (5):
- GAA (alpha glucosidase): enables, IEA; IBA
- GANC (glucosidase alpha, neutral C): enables, IBA
- MGAM (maltase-glucoamylase): enables, IBA; IEA
- MGAM2 (maltase-glucoamylase 2 (putative)): enables, IBA
- SI (sucrase-isomaltase): enables, ISS

GO term: alpha-1,4-glucosidase activity
Catalysis of the hydrolysis of terminal, non-reducing alpha-(1->4)-linked alpha-D-glucose residues with release of alpha-D-glucose.
Identifier: GO:0004558
Parent terms: is a alpha-glucosidase activity
